Set: abnormality of the vasculature
Species: Homo sapiens
Database: Harmonizome dataset GWASdb SNP-Phenotype Associations
Description: An abnormality of the vasculature. (Human Phenotype Ontology, HP_0002597)
Link: http://jjwanglab.org/gwasdb/gwasdb2/gwasdb2/go_trait/HP:0002597
Set type: phenotype
Association: gene-phenotype associations by manual GWAS curation
Measurement: genetic association by data aggregation from genome-wide association and other genetic association studies

Genes (1636):
SELP, LPA, HLA-DRA, SMG6, LOC100506393, COL4A1, CDKN2B-AS1, MALRD1, KCTD7, MSRA, PRKAG2, CFDP1, PPP1R9A, SVIL, ICAM1, CKAP5, LOXL1, GOT2, NALF1, EFL1, CRCP, LOC729732, RYR2, RABGEF1, PSTPIP2,
CFAP44, ADAMTS9-AS2, SORCS3, FAM107B, FHIT, TPST1, NPAS3, PAX5, ZNF423, NAV2, TBC1D2B, CFTR, ETV6, COL26A1, CD244, HSPA8, TSPYL1, ODAD2, ATG5, NRG2, FRAS1, PDE5A, CLDN10, CETP, H1-8,
ARID1B, MOXD1, MEOX2, CACNA1C, PRMT8, TBC1D1, ROBO2, CSMD1, CABYR, NKIRAS1, EEF1E1, CNTNAP5, MYT1L, HSPG2, PTPRG, NKAIN2, RORC, HNF4A, COBL, KYNU, CNIH3, EPB41L4A, MAP1B, MECOM, CATSPERE,
ABLIM3, SGCZ, RAB3C, ZNF57, TNIK, SHLD1, LRRC4C, CTNNA2, NGEF, CUBN, MACROH2A1, GABARAPL1, CASR, LOC150935, NUDT6, NR1D2, FGF12, ZDHHC21, FAM178B, DPYS, AQP10, PON1, CREB5, ITPR1, CLEC4M,
LVRN, PSMD3, VKORC1L1, KAZN, RYBP, PRKD1, XYLT1, GNAL, CYBA, GABRG3, MPPED2, VANGL1, KIAA1217, RAB31, GRIN2B, FAT2, ITGA11, CDX1, BTBD1, VCL, STK32B, CMAS, CSRP1, CNGB3, MICAL2,
AGPS, SAMD12, LINGO2, ANKRD28, ICAM5, LINC00174, CACHD1, SORCS2, CDH13, ZNF536, KIAA1958, SLCO3A1, SH3BP5, PTPRT, SUMF1, GRM7, ARHGEF10, KANK1, PARD3, PIP5K1B, SAMD4A, SNX29, AIG1, RNF144A, DIRC3,
BBS9, PRSS54, MAN2A1, LCLAT1, GCOM1, TDRD1, ANKFN1, SLC24A3, FLJ40288, CDH12, NR3C2, KCNIP4, C11orf40, INCENP, RFX8, NINL, GPC5, CDH7, SUGCT, LY86-AS1, WWTR1, KLF12, SGK1, ADGRG7, HACD4,
DLGAP1, ARL15, ATXN10, LIPA, TCF7, ERC2, FCHSD2, UBE2F-SCLY, ARHGAP22, GUSB, ALG6, LDLR, SMU1, ADIPOQ, KIF26B, AOPEP, MDFIC, PTPRM, SCLY, TEX56P, RDM1, PALM2AKAP2, LRRK2, HEPACAM, THEMIS,
ATP8B4, ERAP1, MACF1, CSF2RB, INSR, KLB, SPTBN1, PDE11A, AGBL1, SPATA42, LINC00343, VAV2, LINC00540, ASTN2, UBE2F, ZNF516, CA10, TRERF1, TLE1, MYO1H, TNR, ZFHX3, NMNAT3, KRT75, ITGA9,
LRRC43, COL22A1, NBAS, CRYBG1, NCKAP5, CACNB2, SLC35F3, USP3, PSD2, WWOX, BORCS5, CLSTN2, PCNX1, CORO2B, PASK, ARHGAP10, SHISA6, PANK1, DSCAM, ADGRA3, SVOPL, PNPLA3, STAT5A, PAM16, ERICH1,
ROR2, PROM1, RNF130, SIAE, LINC01121, MTAP, OR52A1, DPYSL5, AGPAT4, LOC100422737, ZNF664-FAM101A, GRIN2A, TTLL11, CNPY1, CHST9, ATXN2, KALRN, MAGI2, ACSL5, TBATA, ANKS1B, ACER3, ACOXL, ATP6V1C2, ZDHHC6,
HS3ST4, FSTL5, TRAPPC9, TXLNB, UBE2E1, GIGYF2, CAMK1D, CERKL, COL5A1, FREM1, SERTAD2, BMPER, SLC19A1, TFCP2, MYO15B, SNX27, ABCC1, ZNF578, KDSR, DCC, NTM, UBE2U, FOXP1, APBB2, EIPR1,
AP2A1, RYR3, SLC30A10, PARP8, HK3, RALGAPA2, TRANK1, IL7R, ADAMTS20, OSBPL10, AMPH, KHDRBS2, ADARB2, BICC1, CCDC158, SSBP3, HPR, CFAP263, SYT1, SLC24A4, PPA2, IL23R, APOC1, PLPP3, TSBP1,
S1PR2, ABO, ZC3HC1, ABCG8, PCSK9, PHACTR1, APOE, ALDH2, MRPL4, CFH, KCNQ1, CDKAL1, STAT4, CNNM2, AGXT2, DDAH1, LPP, NOTCH4, TCF7L2, PPM1E, SH2B3, ADAMTS7, TCF21, ARHGAP24, CELSR2,
ICAM3, TNXB, NAA25, COL4A2, RNF43, SMARCA4, LIPC, ATG16L1, APOB, HHIPL1, GPR176, CLEC16A, UBE2Z, PSMA4, PLA2G3, NT5C2, PDE4A, HECTD4, ZFPM2, AGBL3, MRAS, WDR12, BLTP1, CARINH, PRKN,
DNAJC21, TOMM40, MIA3, PIGQ, HLA-F-AS1, CARMIL1, PTPRN2, NVL, C2, HMGCR, ZC3H3, RASIP1, CYP24A1, BRAP, BAG6, GCKR, ANKS1A, EBF1, DNAJC6, SERPINE1, LRPAP1, CTNNA3, HLA-DPB2, CSK, BTN2A1,
NAT8, GLIS3, PTPRD, RAD50, LPAL2, ASIC2, CAMK4, JAZF1, LPL, SOX5, CYP27C1, TAP2, PSMB4, CP, JPH3, OTUD3, CUL9, PCSK5, OSGIN1, VOPP1, CCT2, MYL2, NCOR2, MACROD2, KCNMA1,
HDAC9, ITGAM, GPC6, HLA-DPA1, ERBB3, SEMA3C, EHMT2, ERBB4, HLA-DQB2, TRDMT1, HLA-DMB, BACH2, CHRNA3, HLA-DQA2, TAF4, SCAPER, NRG1, GLT1D1, LTA4H, ERGIC1, PLG, ETS1, GALNT2, CNTNAP2, SLC17A4,
COL13A1, MCCD1, CSTA, LARGE2, RBMS3, RAVER1, TCF25, SLC22A3, CFB, FADS2, CST2, CXCL12, ATXN1, GRID2, LTBP2, FADS1, BRIX1, TNFRSF1A, DLG2, CNTN4, SLC30A8, FTO, IGF2R, CPLX2, FLT1,
OSBPL3, IVD, ABCA1, UHRF1, UBE2Q2P1, SYNE1, TPTE2, MAML3, LZTR1, SKIC2, ST6GALNAC3, TSPAN9, PHACTR2, DIDO1, RELA, SPTBN4, RAD1, CD58, NKX2-3, CDC37, IGSF5, ALDH1L1, SBF1, MIR9-2HG, RELN,
NUTF2, IGF2BP2, ITPR3, CTLA4, THSD4, PSORS1C1, IRS1, ITPK1, CNTN5, ABCG2, CDSN, NUP210, ZPR1, GPSM3, CTSH, CASC15, PLXNA2, TRIM65, SLC9A9, FUT7, PCNX2, KCNJ11, IL13, HLA-DRB4, ACSS1,
EVI5, ARVCF, TAGAP, CNTN6, EPHA6, IL1RAP, ZGPAT, TFF1, EMC8, TTC23L, SP140, MARCHF10, PPT2, PREX1, TRIM37, IRF5, CD40, CAMTA1, C8orf34, ULK4, DAB1, OPCML, TRAF1, CNTN1, NCOA5,
CR1L, DSCAML1, BCAT1, MCCC2, IL33R, MAGI1, ILF3, PPARD, NRXN1, UNC5B, TNFSF14, AHI1, NELL1, PIEZO1, BCAN, RBFOX1, EIF2AK1, FOXN3, SORBS2, PITRM1, PCSK2, ADGRB3, ADTRP, SLC17A3, MTHFR,
TNPO3, LACC1, BTNL2, BANK1, RNF213, IGF2, SMOC2, PUS10, SPTBN5, TNIP1, CPNE4, HLA-DQA1, PML, PHRF1, DHX16, UGGT2, TNFAIP3, GSDMB, ROBO1, CTNND2, AGER, FBN1, SPEF2, TRPM1, ANKRD6,
PACRG, PTGDR, CEP43, INAVA, MST1, PAK5, MUCL3, PVT1, TRIM31, EDNRA, MMEL1, MIX23, UBASH3A, ITPKC, ADCY8, ARNT2, C1GALT1, CADPS, CD247, DNM2, SEMA5A, BCAP29, SMG8, ZNF618, SMAD3,
CD44, LAMA3, SEPTIN9, HDAC4, LINC00240, MPO, CSMD3, PLXNA4, IRF8, TG, SDC2, ANKRD55, MTHFD1L, JCAD, CD86, BLK, C6orf15, SIRPG, ZNF204P, SLC22A2, IL2RA, WNK2, HLA-DMA, CCR6, PLCG2,
SYTL3, OPTC, CD69, IFIH1, ATP2B1, CACNA2D3, SLC44A4, SLC22A1, MCTP2, ADAM17, PRKD2, TTC7A, TRIM47, COL8A1, CUX2, TLL1, PAPPA2, POTEA, PRDM16, MSH5, FAM162A, FLVCR1, PYGB, SPAG16, IL6R,
ACAD10, METTL1, LHFPL3, SUFU, FCGR2A, OFCC1, POU5F1, ATP8B1, SHB, PEBP4, GRM8, MYRF, DGKD, SPRR2B, CASK, FBN2, SLC7A8, DPP10, ASAP2, KCTD10, CYP17A1, CARS1, WHR1, TMEM258, A2ML1,
ZDHHC14, DNM3, PRKAB1, AK5, UTP20, MINDY4, LY6G6F, NLRP11, SORCS1, BMAL1, CBLB, SLC25A45, SRSF2, STAT3, FRRS1L, LRCH1, CACNA2D1, ANO3, ZNF385D, GLIS1, FAM13A, PTPN2, ACTR1A, AKAP13, TNFSF15,
TCF19, NAALADL2, MAPKAP1, SRRM4, KIF1B, ABCG5, SLC30A7, TTC39B, ZSCAN31, VWF, DOCK7, SYDE2, STYXL2, NCK2, PTPN11, BTN3A3, VTI1A, LOC285692, HS3ST2, HS6ST3, RNF5, BRD2, LRP1, DAB2IP, KCTD16,
EPB41L4B, TRIB2, SPRED2, MYO16, HEATR5B, MTHFD1, MEF2C, SLC68A1, TTC27, BCL10, SVEP1, STAB2, KIF12, FNDC3B, BABAM2, CEP128, IMMP2L, LDB2, COBLL1, SGCD, HCG18, ANKRD36B, ZMIZ1, FAM120A2P, PARP9,
ZNF165, CABCOCO1, THADA, STAT2, CREB3L2, SYN3, PDZRN4, NCAM1, LOC100506459, SCAND3, ALDH1A2, COL25A1, DDX39B, HCN4, EYS, PDK4, KPNA1, PRKCE, TSC22D1, PAPSS1, TMEM71, PID1, ITLN1, MAST4, ILDR2,
FAM187B, ALK, BIN1, CTDSPL, FMN2, TIAM2, ACO1, KCNQ5, TYK2, GADL1, SLC2A14, AGAP2, SLCO1B1, HORMAD2, ATXN2L, PLEKHA7, KCNQ3, DENND1A, TTC1, SBNO2, COL23A1, SPRR2D, SLC12A9, ICOSLG, LOC554223,
NFATC1, STARD13, SPRR1B, OAS3, CCDC63, C19orf38, TRIP6, HGSNAT, CDH6, MALT1, TTC41P, TIMMDC1, HLCS, POLR3B, UBE2K, PBX1, FSTL4, ADGRD1, TP73, NOX4, RBM47, PCIF1, CD6, DAW1, STX8,
MB, SLC24A5, BMPR1B, PCDH7, HOOK3, MAPK1, DKKL1, ZNF767P, ARHGEF3, TRAFD1, SKAP2, CDH4, KDM4C, DOCK2, TMEM26, ICOS, BUD13, TRIM10, RNASEL, DNAH11, MCC, SLIT1, HLA-DPB1, CARM1, MYO6,
AGXT, SMOC1, WBP2, SLIT3, PXK, GUCY2D, E2F1, COL1A2, HCG9, PLEK, ARHGAP31, GPR160, ELMO1, ADAMTSL1, PRKG1, ZBTB16, MAB21L4, TBC1D4, ESR2, TEAD3, MUC22, CBFA2T2, PLCD3, SPATA2, MPV17L2,
CLECL1, CD226, WFS1, MERTK, LOC157273, CDH11, IP6K3, KSR2, EPHB1, ABL1, FDFT1, RALYL, NFIB, XRCC1, NRXN3, DNMT3B, BRINP3, USP24, ADAD1, NBEA, SHPK, CLMN, PINX1, KCNN2, SUGP1,
CIMAP1B, BATF, SLC15A2, EVA1A, ARHGAP44, SLC24A2, PSKH1, SEMA3D, HMGA2, MEGF11, RIN2, WDR5B, NDST1, BCAS1, NCALD, SRGAP3, KCNH5, ZFP90, DPEP3, CENPU, LOC100506047, MLANA, PIP4K2A, IGSF21, GALM,
GPN1, PROCR, DOCK1, RORA, LARGE1, ABI3BP, RPA1, MAD1L1, NOTCH2, IL17REL, BOLL, SIRPB2, NR1H3, ABLIM1, MACIR, L3MBTL4, C1orf52, IFT172, P3H2, MARCHF1, KCNK17, SPTB, RGS12, FAM107A, SYNE3,
METTL16, PDE8A, COL11A2, ZNF512, NHERF2, CFAP77, CDKN2B, TENM4, MTHFS, SRRT, SNRPN, CADPS2, PSD3, ACKR1, PRDM15, TMEM245, DAAM1, DPEP2, GRIK4, HLA-F, BTN2A2, SLC35F5, HAPLN1, ATL1, NLRP1,
SPATA31H1, RPS6KB1, PPARG, ERN1, KLHL29, MANBA, ZBTB46, MINDY2, TRPM3, PRRC2A, HDGFL3, SCN2A, UNC5C, TRIO, FMNL2, PSMF1, PHACTR3, NOX3, PTGFR, HSPA1L, LOC646626, HLF, ALOX5, PDK1, MBP,
SIRPA, RGS17, EPB41L2, EPS15L1, MGAT5, LOC339975, HJV, TGFBR2, ASB18, TPD52, AR, APOA5, PDGFB, TMEM132D, EZR, HLA-DOA, ARL6IP6, TAFA1, PATJ, HCG22, GTF3C2, COL14A1, HACE1, TECRL, PRKRA,
KCNB1, TULP4, ATP5MF, ZSCAN25, BUD31, ADAMTS6, ABI2, SLC5A4, GRIA1, NXPE1, KIAA0319, CCL28, F8, CEP162, LOC100294145, NFATC2, DIAPH3, ATP2B2, ADD1, PHF20L1, NELFE, MED30, SAE1, MIAT, DNAJC5B,
HNF1A, PRKCH, DOCK9, FILIP1L, PLA2G4A, NLRC5, SPSB4, PDCD11, ITIH3, LDLRAD3, MPHOSPH9, ABHD2, MYNN, SNHG28, TMEM39A, IMPA2, WDR81, BNC2, COL24A1, FNDC1, AGAP1, RPH3A, VEPH1, TMEM163, GALNT7,
MRAP2, CHRDL1, SYK, LOC100131289, PVR, KIF21B, GRB10, LINC02915, PECAM1, CISD2, ZNF433, ICA1, WDR36, HAVCR2, NIBAN2, SNAPC4, NUDT14, GFI1B, NAA40, GSR, EEF1DP3, TMPRSS4, WDFY4, PPP1R10, HLA-B,
CIMAP2, PKD1L2, NBEAL1, LINC01551, ASAP1, SLCO5A1, NDFIP1, VPS37A, RNF103-CHMP3, BTD, LEKR1, PELI1, MYO5A, SLC39A13, DNAJB11, PDGFRL, CDKN2A, FADS3, CLEC3A, SUSD1, ZNF655, PTCD1, GXYLT2, CRPPA, DLC1,
ATP9A, ST8SIA3, MIR22HG, SLC10A7, TMEM233, TANC2, FBF1, ZNF717, MLIP, FAM222B, SULF2, ARL3, RAPGEF5, SEZ6L, ZCCHC24, FCRL3, RPL5, TRAPPC11, ARHGAP25, RREB1, PDGFD, CD109, ADAMTS12, LITAF, ZNF101,
BLOC1S5-TXNDC5, NUP50, SYCP2L, PRKCA, CELA2A, GTF2E2, BET1L, AFG2A, OLFM4, LRP2, ACSL3, LTA, H2BC5, TYR, SOCS6, MOG, LRRC28, ZNF264, RIMS2, KCNK3, GALNT18, SERPINI1, TRIM2, CHST12, PLCL2,
COMMD10, ARMH3, GALNT13, KCNK13, SLC44A3, ALPK2, LAMC2, EGFL6, PRTFDC1, HAL, APOC1P1, SERPINF2, PNPLA1, TNRC6B, CYP1B1-AS1, MRPL38, ESRRG, CASD1, MAP3K4, DNAH5, ZNF532, DNM1, TIAM1, YWHAQ, AFF3,
TMEM181, CACNA2D4, TMPRSS15, GPATCH2L, SH3TC2, TOGARAM2, NUCKS1, RGS14, C10orf90, PMF1, DOCK6, DAP, ST3GAL4, CASZ1, OPRM1, SPATA7, ALDH5A1, RNF157, UNC13D, DOCK4, NNT, TMEFF2, SLC28A3, CYP2B7P, NECTIN2,
RAC2, PTPN13, ADGRL2, YWHAG, LRP6, FNDC4, MET, NUMB, DTNB, AAK1, WDR33, AXDND1, KIF13B, LPAR3, TUBA3C, BHMT, SPTLC1, VIL1, DELEC1, PRPF6, RAB4B, PRIM2, SMC5, RAPGEF1, LRRC55,
RAI14, STXBP6, KPNB1, NUP98, IL12A, HIGD1C, FN1, PLD5, ISM1, SEMA6D, LRP1B, LOC100506023, FURIN, LOC285627, GPR75-ASB3, MCOLN2, FUT9, ZFP14, ARFGEF3, MCF2L, AKAP6, SUCLG1, CFAP299, LUZP2, PDE1C,
LOC100130301, SNTG2, CAPS2, EDC4, POPDC3, EXOC4, MSI2, EPC1, ADAMTS2, CDH9, SLC1A1, POU2F3, UMODL1, BLTP2, CCDC3, SLC18A1, CYP4F2, PPARGC1B, LRP5, HLA-DOB, SLC4A1AP, IAH1, RASGRP4, TPTE2P1, PROCA1,
SNRPA, PUM3, ZNF366, SHC4, LOC100287329, CCDC178, ZNF213, ATXN3, PLEKHO2, TFPI, SF3A1, PPM1L, WNT9B, PXDNL, SLC5A9, KLHL3, DDX60L, BTLA, FGD5, HSDL1, CLCN3, STYK1, USP47, NIN, CENPQ,
EMID1, SYT6, EBF2, LINC00474, SPG7, CHRM2, ENTREP2, RHBG, EYA4, NTN4, CDH18, ZNF783, GTF2F2, TMEM164, DYSF, GRM4, DIPK1A, ABCB5, ACOX1, IQCK, HOTTIP, RPA3, TTC9, ZNF534, BCAS4,
TDRD10, TSG1, BCAS3, NLRP9, GABRA1, NAB1, UBE4B, ANTXR1, RGS13, DDX56, ITIH1, CD2AP, PSMD14, ARSB, ABLIM2, SDCBP2, ADD2, MLXIPL, LOC343052, GRM3, EIF2B4, PPM1G, NXN, AGMO, PICALM,
AKT3, ANO10, LGI2, SNX18, PROKR2, PREP, TRIM6, ZNF513, DCPS, KIF16B, CALHM1, NRBP1, SNX17, AMZ2P1, LHFPL6, CLDN14, PRR27, GRIA4, FBXL7, LINC00305, SLC39A8, TPRG1, FEZ2, PARVG, IBTK,
OR5V1, LOC400499, PARD3B, VGLL4, REST, GPRC5B, TNKS, REXO4, PLPP4, MGAT4C, CR1, ENOX1, EFNA5, IGF1, DNAJC13, APBB1IP, CDK17, MEF2A, MFSD11, DGCR2, RASSF3, CNDP2, LOC100506403, HADHA, PLXDC2,
PHLDB2, RALA, CHDH, LRRIQ3, MKLN1, FLVCR2, GALNT14, FAM114A1, PZP, TRMT9B, FANK1, FTCD, DGKQ, USP13, ZBBX, DPPA2, MCF2L2, PKIA, HEMK1, SLC39A1, ACTN1, RASSF6, HHAT, GPR158, CCHCR1,
CYFIP1, GATC, RBP2, TMEM92, PRP4K, KAT2B, LINC01600, DRC8, NWD1, PKIB, DDX20, ANO6, TOP1, ELK3, RBBP4, SLC26A9, SH3BP4, ELOVL5, BFSP2, HSD17B2, UQCC2, CD300A, PPP1R36, RPH3AL, LSAMP,
GAD2, DCHS1, PTK2B, ZC3H11D, MTBP, RNF144B, NUMBL, IL16, SACK1B, OTOG, SIK3, MICA, IGF1R, EGFEM1P, ASB2, RIMS1, NSD1, ZMAT4, LGR5, COL27A1, SETD5, CHL1, SLC6A5, VAMP3, SORBS1,
FEN1, LRRC49, STOML3, SIK2, SETBP1, LEPROTL1, DCHS2, PTN, NPHS2, HOMER1, FOXP2, C6orf47, TENM2, MYEF2, ERG, CTR9, YIPF5, SCHIP1, BCL2L2, TGFBR3, LOC284395, ZNF334, RAX, DTNA, PSORS1C2,
IL4R, IRF6, ANKRD26P3, XPNPEP1, GRIK1, ANK1, NLGN4X, GDNF, MMS22L, HNF4G, GATAD2B, GALNT17, ST3GAL3, CALM1, RDH16, CRIM1, TPCN2, BBX, E2F5, OPN5, C4orf33, MTMR2, UBA2, SLC22A23, ZNF804B,
MAGEB10, LOC100507424, GABRR1, NRDE2, TNP2, SULF1, ATP10D, JPH2, MMUT, ADCY2, RBM20, EGLN2, SLC38A4, NYAP2, CNTN3, KHDC1L, KDM4B, NUP93, CALD1, SHROOM3, TRIM9, CLNK, MYRIP, LOC100506289, LOC388210,
RGS7, BARD1, SPMAP2L, TRIM27, CPVL, CADM1, TFEB, PIKFYVE, DEF6, PPP2R2C, ST8SIA1, LY86, PTCHD1-AS, RNF152, AURKC, FER1L6, GABBR2, CPE, ARHGEF4, SLC13A5, GALNTL6, MAP4K3, HEG1, ALCAM, C9orf72,
DMGDH, TMEM14A, NAV3, HCG27, BCKDHB, KIAA0825, CMBL, DLK1, ZNF415, PLEKHG1, TNFRSF11A
